Organism: Canis lupus familiaris
Source: miRDB v6.0
Method: targets predicted by MirTarget, scored from 50 to 100; a score above 80 is most likely real

Predicted targets, score 80 to 90 (22):
TMEM42, ARMC8, BRWD1, SIRT1, STK38L, SPAST, ARHGAP5, CADM1, TWF1, PLAGL2, UNKL, NRCAM, UBASH3B, PHF20L1, APELA, MYO6, MTREX, OTULINL, DENND2B, CALHM2, STK26, PRRC2C

Predicted targets, score 90 to 100 (12):
- NEUROD6 (neuronal differentiation 6)
- ARID4B (AT-rich interaction domain 4B)
- DLX3 (distal-less homeobox 3)
- BTAF1 (B-TFIID TATA-box binding protein associated factor 1)
- PIK3R1 (phosphoinositide-3-kinase regulatory subunit 1)
- ABHD17B (abhydrolase domain containing 17B, depalmitoylase)
- RBPJ (recombination signal binding protein for immunoglobulin kappa J region)
- SNRPD1 (small nuclear ribonucleoprotein D1 polypeptide)
- CTDSPL2 (CTD small phosphatase like 2)
- HAT1 (histone acetyltransferase 1)
- ABCD2 (ATP binding cassette subfamily D member 2)
- COPS7B (COP9 signalosome subunit 7B)

Transcript models since retired from RefSeq, score 80 or more (84):
- XM_534245
- XM_005627546
- XM_005624676
- XM_005635352
- XM_014110784
- XM_005638358
- XM_014119639
- XM_005627545
- XM_014120811
- XM_014121955
- XM_014120512
- XM_014118609
- XM_014109126
- XM_014113405
- XM_005627548
- XM_014113402
- XM_005630942
- XM_014122728
- XM_014112653
- XM_005634919
- XM_003433555
- XM_014118639
- XM_005634545
- XM_005633644
- XM_005629372
- XM_014114716
- XM_014120801
- XM_014120807
- XM_014112652
- XM_014110316
- XM_014121952
- XM_005630937
- XM_014117821
- XM_005627547
- XM_005626743
- XM_848216
- XM_014109127
- XM_005640935
- XM_014121951
- XM_005628693
- XM_005630939
- XM_845248
- XM_014120810
- XM_844427
- XM_850079
- XM_014121956
- XM_014113404
- XM_014120808
- XM_014118611
- XM_857314
- XM_014120812
- XM_014121953
- XM_014120809
- XM_014120802
- XM_014114714
- XM_542822
- XM_005617237
- XM_014122606
- XM_005623314
- XM_005638360
- XM_005630945
- XM_005633647
- XM_014115834
- XM_003435479
- XM_014106490
- XM_014106572
- XM_014121411
- XM_014114715
- XM_014110275
- XM_014118640
- XM_005622532
- XM_014120806
- XM_005630943
- XM_014121954
- XM_005639335
- XM_014107340
- XM_014112651
- XM_005630944
- XM_014112650
- XM_005641191
- XM_014110301
- XM_005626744
- XM_005639442
- XM_014120805

microRNA: cfa-miR-486
